Organism: Xenopus tropicalis
Source: Gene Ontology annotations
Aspect: molecular function
Evidence codes: IBA biological aspect of ancestor

Genes annotated directly (1):
- snrpb (small nuclear ribonucleoprotein polypeptides B and B1): enables, IBA

Further genes annotated to more specific terms (2):
rbm39, rbm23

GO term: snRNP binding
Binding to a small nuclear ribonucleoprotein particle.
Identifier: GO:0070990
Parent terms: is a ribonucleoprotein complex binding
Child terms with annotated genes: U1 snRNP binding (2)
